POU4F2 (POU class 4 homeobox 2)
Homo sapiens, ChEA3 tissue library, circulatory

Content: genes co-expressed with the factor in samples of this tissue

Co-expressed genes (300):
FAM231A, PTP4A1P7, KRT82, CTD-2517O10.5, CTD-2311B13.10, FAM231C, GNPATP, CTD-2049O17.1, AC097533.1, DDX10P2, MTND6P19, RP11-265G8.3, OR2AT4, RP11-716A19.3, SUB1P2, UBE2MP1, RNF5P1, RP11-218C23.1, RP11-613E4.4, RP11-131O15.2, AK6P2, FAM27E4, OR2B2, RP11-5A11.2, IQCB2P,
AC007919.19, HMGN2P41, MRPL3P1, NUCLEOLIN, RP11-159H20.3, MTND2P8, AC096664.2, VDAC1P5, PRAMEF9, PCNAP3, RP11-681H10.1, RP11-710M11.1, RP11-341D18.2, THAP12P1, EIF4EP3, MRE11P1, RP11-385M4.2, AC113404.1, HNRNPA3P8, RP11-640N20.8, BMPR1AP2, NPM1P25, HMGN1P37, AC019097.7, NUTM2F,
HNRNPA1P17, RPL7AP4, ANP32BP1, RP11-382B18.3, AL358113.1, AC117947.1, RP11-554D14.2, RP11-886H22.1, KRT8P13, RP11-807E13.3, ENTR1P2, RP11-386B13.1, CTD-3093M3.1, RAC1P6, RP11-46I8.1, ACTR3P2, OMP, SNAI1P1, L1TD1, RP11-64B16.2, CAP1P2, PEBP1P1, RP11-407N17.3, ADGRG7, FBN3,
HNRNPA3P10, HNRNPCL2, RP11-1033H12.3, MTND5P12, RP11-431K24.2, KRT6B, RP11-621H8.2, AMPD1, RP1-305B16.3, ELOCP31, POTEJ, E2F6P1, MTCYBP22, SETP11, RPL7P28, TUBB8P8, IPO7P2, NPB, HNRNPA2B1, CICP7, HSPE1P8, AP000797.2, SOCS5P3, ADH5P2, XXBAC-B562F10.12,
KYNUP2, RPS10P16, PHB1P8, ANP32BP3, MKI67P1, RPS3AP34, HNRNPA3P6, NUTM2HP, UBE2V2P4, RP11-618P17.4, RP11-584P21.4, RPS3AP15, PARP4P1, RFESDP1, TTC4P1, RP11-1099M24.7, AC073869.2, HNRNPA1P42, AC024937.4, NDST4, HNRNPA1P45, RP11-478B9.2, SEC11B, NPM1P47, TUBB8P11,
API5P2, CTD-2516K3.3, MTND6P5, CACYBPP2, HNRNPH1P3, RALYL, CTD-3006G17.2, AC007238.1, PDCD5P1, YBX1P2, RP11-534I8.1, SEPTIN10P1, SETP14, PDE4DIPP1, EXOSC3P1, PCDHAC1, HMGB3P1, UPF3AP1, GCSHP3, LCN8, AC013470.6, RP11-876N24.1, SLX9P3, CTD-2574D22.6, RFPL4AL1,
MRPS31P2, RP11-92K2.2, RP1-179P9.3, KRT18P58, ZFYVE9P2, TSPY7P, HNRNPA3P5, PRAMEF1, RP1-19N1.1, MYL12BP1, AC087499.7, RP11-340I6.6, PKMP5, YES1, AC021106.1, NPM1P38, RP3-347M6.2, MAG, PRR21, RP11-307E17.11, RP11-15B17.2, RP11-307E17.9, GXYLT1, SPATA31E3P, IL6STP1,
TMEM132D, HSPA8P8, EIF4HP1, CKS1BP7, ABHD17AP1, PRR30, RRM2P2, EIF4BP3, RP11-314N2.2, MUC6, POU3F4, SAFB, RP5-1053E7.3, RPL7P48, TEX13C, FRG1FP, LDHAP7, DASS-23B5.1, ZAN, RP11-409C19.2, CTD-2132N18.3, RP1-215K18.4, RP11-227D13.2, SLC22A8, KRTAP20-2,
MAGEB16, PNN, TPTE2P3, RP5-935K16.2, MUC2, TRBV13, PRAMEF12, HMGB1P20, PAICSP4, RP11-386G11.11, MUC5AC, KATNBL1P6, SOD1P3, AE000660.4, NPM1P14, DUXA, PITPNM3, EIF3A, NPM1P39, BLK, AC016716.1, IGHV3-13, AP000275.65, TPM3P2, AC069513.1,
SSX2, MTND2P5, IGKV2-29, CTB-1I21.2, SMC3, RHEBP2, AC009487.6, DDX50P2, GOLGA6L22, ONECUT1, RPL34P21, OR12D1, PABPC1P2, NPAP1P6, IGKV2-24, NAP1L1P1, HNRNPA1P37, TRIM49D2, BCCIP, LSM14A, DLGAP3, SERBP1P1, SETP22, RP4-725K1.1, TRMT112P6,
DEFB119, RRP15, RP11-928F19.3, HNRNPA3P1, MUC4, CST8, LHFPL3, RP11-163O19.16, RP11-430C1.2, MC2R, RP11-346J10.3, LINC02694, ACE3P, DNAJB8, CACNA1F, RP11-756P10.3, ETS1, ZNF317P1, NPM1P32, SHANK1, MYH16, C13orf42, VN1R38P, IGKV3-15, CTC-448F2.3,
OR8U3, ADAM6, IGLL5, NXF2, IGKV2D-28, RPL36AP39, RP11-1H15.1, RP11-216M21.9, RP11-342M3.2, RP11-104H15.12, SALL1P1, AC009299.4, KRT71, KRTAP16-1, KRTAP10-4, RP11-93M12.1, NPM1P10, OR3A4P, RPL7P23, OR6N1, SERBP1P5, HHLA1, CYP11B1, NPM1P35, ZDHHC20P4
